Organism: Rattus norvegicus
Source: Gene Ontology annotations
Aspect: biological process
Evidence codes: IEA electronic annotation; ISO sequence orthology

Genes annotated directly (1):
- Syt4 (synaptotagmin 4): involved in, IEA; ISO

GO term: negative regulation of short-term neuronal synaptic plasticity
A process that decreases short-term neuronal synaptic plasticity, the ability of neuronal synapses to change in the short-term as circumstances require. Short-term neuronal synaptic plasticity generally involves increasing or decreasing synaptic sensitivity.
Identifier: GO:0048174
Synonyms: down regulation of short-term neuronal synaptic plasticity; down-regulation of short-term neuronal synaptic plasticity; downregulation of short-term neuronal synaptic plasticity
Parent terms: is a regulation of short-term neuronal synaptic plasticity; is a negative regulation of neurogenesis
